NADP+ binding
Nakaseomyces glabratus CBS 138, Gene Ontology annotations

Binding to the oxidized form, NADP+, of nicotinamide-adenine dinucleotide phosphate, a coenzyme involved in many redox and biosynthetic reactions.

Identifier: GO:0070401
Synonyms: NADP (oxidized) binding; oxidized NADP binding; oxidized nicotinamide adenine dinucleotide phosphate binding
Parent terms: is a anion binding; is a NADP binding
Aspect: molecular function
Evidence codes: IEA electronic annotation

Genes annotated directly (1):
- CAGL0J03124g: enables, IEA
